Organism: Xenopus tropicalis
Source: Alliance of Genome Resources disease annotations
Evidence codes: IEA electronic annotation

Associated genes (6):
- cabp4 (calcium binding protein 4): implicated via orthology, IEA based on CABP4 (Hsa)
- cacna1f (calcium channel, voltage-dependent, L type, alpha 1F subunit): implicated via orthology, IEA based on CACNA1F (Hsa), Cacna1f (Rno)
- gucy2d (guanylate cyclase 2D, membrane (retina-specific)): implicated via orthology, IEA based on GUCY2D (Hsa)
- nyx (nyctalopin): implicated via orthology, IEA based on nyx (Dre)
- trpm1 (transient receptor potential cation channel subfamily M member 1): implicated via orthology, IEA based on TRPM1 (Hsa)
- trpv3 (transient receptor potential cation channel, subfamily V, member 3): implicated via orthology, IEA based on TRPV3 (Hsa)

Further genes annotated to more specific terms (10):
gnat1, gnb3, gpr179, grk1, grm8l, lrit3, pde6b, rho, sag, slc24a1

Disease: congenital stationary night blindness
A hereditary night blindness that is characterized by hemeralopia with a moderate loss of visual acuity and caused by defective photoreceptor-to-bipolar cell signaling with common ERG findings of reduced or absent b-waves and generally normal a-waves.
Identifier: DOID:0050534
Synonyms: congenital essential nyctalopia; congenital stationary night blindness, type 1; hemeralopia-myopia
Parent terms: is a physical disorder; is a myopia; is a hereditary night blindness
Child terms with annotated genes: Oguchi disease-1 (1); Oguchi disease-2 (1); congenital stationary night blindness 1G (1); congenital stationary night blindness autosomal dominant 3 (1); congenital stationary night blindness autosomal dominant 1 (1); congenital stationary night blindness autosomal dominant 2 (1); congenital stationary night blindness 1F (1); congenital stationary night blindness 1B (1); congenital stationary night blindness 1H (1); congenital stationary night blindness 1C (1); congenital stationary night blindness 1D (1); congenital stationary night blindness 1E (1); congenital stationary night blindness 1A (1); congenital stationary night blindness 2A (1)
